Disease: corneal dystrophy, Fuchs endothelial, 3
Species: Homo sapiens
Database: GenCC gene-disease validity submissions
Identifier: MONDO:0013203

Genes (1):
- TCF4 (transcription factor 4): strong (autosomal dominant, G2P)
